Organism: Mus musculus
Source: Mouse Genome Informatics, Mammalian Phenotype annotations of single-gene genotypes
Further genes annotated only to more specific terms: 1303

Genes whose perturbation gives this phenotype (31):
- Slc27a4 (solute carrier family 27 (fatty acid transporter), member 4): Slc27a4<wrfr>/Slc27a4<wrfr> PMID:12697906
- Col1a1 (collagen, type I, alpha 1): Col1a1<tm1(tetO-Lin28a)Gqda>/Col1a1<+> PMID:20512147
- anx (anorexia): anx/anx
- Clmp (CXADR-like membrane protein): Clmp<tm1.1Fgr>/Clmp<tm1.1Fgr> PMID:29361518
- Lamc2 (laminin, gamma 2): Lamc2<tm1Uit>/Lamc2<tm1Uit> PMID:14632187
- Rag2 (recombination activating gene 2): Rag2<tm1Avla>/Rag2<tm1Avla> PMID:17476358
- Tns3 (tensin 3): Tns3<Gt(XK294)Byg>/Tns3<Gt(XK294)Byg> PMID:15733665
- Gfra1 (glial cell line derived neurotrophic factor family receptor alpha 1): Gfra1<tm1Bjh>/Gfra1<tm1Bjh> PMID:10682708
- Dh (dominant hemimelia): Dh/Dh PMID:14444358; Dh/Dh<+> PMID:14444358
- Gt(ROSA)26Sor (gene trap ROSA 26, Philippe Soriano): Gt(ROSA)26Sor<tm3(tetO-EGFP,-RNAi:T)Bgh>/Gt(ROSA)26Sor PMID:22995555
- Cdkn1c (cyclin dependent kinase inhibitor 1C): Cdkn1c<tm1Bbd>/Cdkn1c<tm1Bbd> PMID:9136926
- Myh11 (myosin, heavy polypeptide 11, smooth muscle): Myh11<tm2Peri>/Myh11<tm2Peri> PMID:19011095
- Dmd (dystrophin, muscular dystrophy): Dmd<Gt(ROSABetageo)1Mpd>/Y PMID:9626497
- Apc (APC, WNT signaling pathway regulator): Apc<tm1Hsa>/Apc<+> PMID:10783317
- Irag1 (inositol 1,4,5-triphosphate receptor associated 1): Irag1<tm2.1Jens>/Irag1<tm2.1Jens> PMID:20080989
- Smarcad1 (SNF2 related chromatin remodeling ATPase with DExD box 1): Smarcad1<tm1Gos>/Smarcad1<tm1Gos> PMID:10415348
- Ctnnbip1 (catenin beta interacting protein 1): Ctnnbip1<tm1Taki>/Ctnnbip1<tm1Taki> PMID:15148409
- Nkx3-2 (NK3 homeobox 2): Nkx3-2<tm1Tno>/Nkx3-2<tm1Tno> PMID:10886375
- Ihh (Indian hedgehog): Ihh<tm1Amc>/Ihh<tm1Amc> PMID:10821773
- Papss2 (3'-phosphoadenosine 5'-phosphosulfate synthase 2): Papss2<bm>/Papss2<bm> PMID:5713631
- Cldn15 (claudin 15): Cldn15<tm1Sats>/Cldn15<tm1Sats> PMID:18242218
- Bmp5 (bone morphogenetic protein 5): Bmp5<se-Ca>/Bmp5<se-Ca> PMID:5692092
- b2b1700Clo: b2b1700Clo/b2b1700Clo
- Il6st (interleukin 6 signal transducer): Il6st<tm1Ard>/Il6st<tm1Ard> PMID:11457894
- Fgfr2 (fibroblast growth factor receptor 2): Fgfr2<m1Sgg>/Fgfr2<m1Sgg> PMID:20503384
- Shh (sonic hedgehog signaling molecule): Shh<tm1Amc>/Shh<tm1Amc> PMID:10821773; Shh<tm3(cre)Chg>/Shh<tm3(cre)Chg> PMID:20400693
- Sptbn1 (spectrin beta, non-erythrocytic 1): Sptbn1<tm1Mish>/Sptbn1<tm1Mish> PMID:12543979
- Gdf1 (growth differentiation factor 1): Gdf1<tm1.1Dmus>/Gdf1<tm1.1Dmus> PMID:18615710
- Agr2 (anterior gradient 2): Agr2<tm1(KOMP)Vlcg>/Agr2<tm1(KOMP)Vlcg> PMID:25666625
- cy (crinkly tail): cy/cy PMID:536693
- Kit (Kit proto-oncogene receptor tyrosine kinase): Kit<tm1Bpr>/Kit<tm1Bpr> PMID:16061643; Kit<tm1Bpr>/Kit<+> PMID:16061643; Kit<tm1Shta>/Kit<tm1Shta> PMID:18098338; 1 more

Phenotype: abnormal digestive system morphology
any structural anomaly of the system dedicated to the mechanical, chemical, and enzymatic processing of food
Identifier: MP:0000462
Synonyms: digestive system: dysmorphology
Parent terms: is a digestive/alimentary phenotype
Child terms with annotated genes: abnormal esophagus morphology (67); abnormal stomach morphology (239); abnormal intestine morphology (524); abnormal salivary gland morphology (79); abnormal tongue morphology (122); abnormal gut-associated lymphoid tissue morphology (89); abnormal digestive system development (79); abnormal digestive organ placement (68); gastrointestinal ulcer (33); abnormal perineum morphology (30); abnormal oral mucosa morphology (15); abnormal palate morphology (384); abnormal feces composition (97); abnormal enteroendocrine cell morphology (14); abnormal exocrine pancreas morphology (59); abnormal anal canal morphology (29); abnormal interstitial cell of Cajal morphology (3); increased alimentary system tumor incidence (65); gastrointestinal tract polyps (15); abnormal throat morphology (7); decreased alimentary system tumor incidence (1); abnormal gastrointestinal brush cell morphology (2)
